Relations of Homo sapiens TFAP2D in curated interaction databases, through Pathway Commons

TFAP2D interacts with ADAM12 (IntAct/BioGRID) [PMID 32296183]; ADAMTSL4 (IntAct/BioGRID) [PMID 32296183]; AGR2 (IntAct/BioGRID) [PMID 32296183]; AKAP8L (IntAct/BioGRID) [PMID 32296183]; APOD (BioGRID) [PMID 33961781]; BAG4 (IntAct/BioGRID) [PMID 32296183]; CAMK2A (IntAct/BioGRID) [PMID 32296183]; CARD10 (IntAct/BioGRID) [PMID 32296183]; CDPF1 (IntAct/BioGRID) [PMID 32296183]; CEP76 (IntAct/BioGRID) [PMID 32296183]; CIMIP2B (IntAct/BioGRID) [PMID 32296183]; CLU (BioGRID) [PMID 33961781]; CNFN (IntAct/BioGRID) [PMID 32296183]; CSNK2B (IntAct/BioGRID) [PMID 32296183]; CYSRT1 (IntAct/BioGRID) [PMID 32296183]; DPYSL5 (BioGRID) [PMID 33961781]; DTX2 (BioGRID) [PMID 35198878]; ESR1 (IntAct/BioGRID) [PMID 31527615]; FAM168A (IntAct/BioGRID) [PMID 32296183]; GUCD1 (IntAct/BioGRID) [PMID 32296183]; GYS1 (IntAct/BioGRID) [PMID 32296183]; H4C1 (BioGRID) [PMID 30804502]; H4C11 (BioGRID) [PMID 30804502]; H4C12 (BioGRID) [PMID 30804502]; H4C13 (BioGRID) [PMID 30804502].
TFAP2D interacts with H4C14 (BioGRID) [PMID 30804502]; H4C15 (BioGRID) [PMID 30804502]; H4C16 (BioGRID) [PMID 30804502]; H4C2 (BioGRID) [PMID 30804502]; H4C3 (BioGRID) [PMID 30804502]; H4C4 (BioGRID) [PMID 30804502]; H4C5 (BioGRID) [PMID 30804502]; H4C6 (BioGRID) [PMID 30804502]; H4C8 (BioGRID) [PMID 30804502]; H4C9 (BioGRID) [PMID 30804502]; HOXD12 (IntAct/BioGRID) [PMID 32296183]; HSPD1 (BioGRID) [PMID 33961781]; IKZF3 (IntAct/BioGRID) [PMID 32296183]; INCA1 (IntAct/BioGRID) [PMID 32296183]; KLHL20 (BioGRID) [PMID 32296183]; KPRP (IntAct/BioGRID) [PMID 32296183]; KRT31 (IntAct/BioGRID) [PMID 32296183]; KRT34 (IntAct/BioGRID) [PMID 32296183]; KRTAP1-1 (IntAct/BioGRID) [PMID 32296183]; KRTAP1-3 (IntAct/BioGRID) [PMID 32296183]; KRTAP10-7 (IntAct/BioGRID) [PMID 32296183]; KRTAP10-8 (IntAct/BioGRID) [PMID 32296183]; KRTAP11-1 (IntAct/BioGRID) [PMID 32296183]; KRTAP12-3 (IntAct/BioGRID) [PMID 32296183]; KRTAP15-1 (IntAct/BioGRID) [PMID 32296183].
TFAP2D interacts with KRTAP19-2 (IntAct/BioGRID) [PMID 32296183]; KRTAP19-6 (IntAct/BioGRID) [PMID 32296183]; KRTAP19-7 (IntAct/BioGRID) [PMID 32296183]; KRTAP2-3 (BioGRID) [PMID 32296183]; KRTAP2-4 (IntAct/BioGRID) [PMID 32296183]; KRTAP26-1 (IntAct/BioGRID) [PMID 32296183]; KRTAP6-1 (IntAct/BioGRID) [PMID 32296183]; KRTAP6-2 (IntAct/BioGRID) [PMID 32296183]; KRTAP6-3 (BioGRID) [PMID 32296183]; KRTAP7-1 (IntAct/BioGRID) [PMID 32296183]; KRTAP9-2 (IntAct/BioGRID) [PMID 32296183]; KRTAP9-3 (IntAct/BioGRID) [PMID 32296183]; MLH1 (IntAct/BioGRID) [PMID 32296183]; MYCN (BioGRID) [PMID 35013218]; OIP5 (IntAct/BioGRID) [PMID 32296183]; PDP1 (BioGRID) [PMID 33961781]; PITX1 (IntAct/BioGRID) [PMID 32296183]; PLEKHG4 (IntAct/BioGRID) [PMID 32296183]; PRR22 (BioGRID) [PMID 32296183]; PSMB4 (IntAct/BioGRID) [PMID 32296183]; RAD54L2 (IntAct/BioGRID) [PMID 32296183]; SIVA1 (IntAct/BioGRID) [PMID 32296183]; SLAIN1 (IntAct/BioGRID) [PMID 32296183]; SPMIP9 (IntAct/BioGRID) [PMID 32296183]; SPRY1 (IntAct/BioGRID) [PMID 32296183].
TFAP2D interacts with SSC4D (BioGRID) [PMID 32296183]; TEPSIN (IntAct/BioGRID) [PMID 32296183]; TFAP2A (BioGRID) [PMID 26186194, 33961781]; TFAP2B (BioGRID) [PMID 33961781]; TFAP2C (BioGRID) [PMID 33961781]; TLE5 (IntAct/BioGRID) [PMID 32296183]; TNS2 (IntAct/BioGRID) [PMID 32296183]; TRAF1 (IntAct/BioGRID) [PMID 32296183]; TRIM42 (IntAct/BioGRID) [PMID 32296183]; TSC1 (IntAct/BioGRID) [PMID 32296183]; USP54 (IntAct/BioGRID) [PMID 32296183]; VPS37C (IntAct/BioGRID) [PMID 32296183]; ZBTB32 (IntAct/BioGRID) [PMID 32296183]; ZMYND12 (IntAct/BioGRID) [PMID 32296183].